placenta disease
Homo sapiens, Rat Genome Database disease ontology annotations

A uterine disease that is located in the placenta.

Identifier: DOID:780
Synonyms: placenta diseases; placenta disorder; placenta disorders; placental disease; placental diseases
Parent terms: is a uterine disease; is a Pregnancy Complications
Child terms with annotated genes: chorioamnionitis (10); oligohydramnios (84); placenta cancer (7); placental insufficiency (12); polyhydramnios (95); placental abruption (11)
Evidence codes: EXP inferred from experiment

Genes annotated directly (4):
- IGF2 (insulin like growth factor 2): EXP from CTD PMID:12087403
- PRSS8 (serine protease 8): EXP from CTD PMID:24722141
- SPINT2 (serine peptidase inhibitor, Kunitz type 2): EXP from CTD PMID:24722141
- TNF (tumor necrosis factor): EXP from CTD PMID:16007645

Further genes annotated to more specific terms (201):
AARS2, ACE, ACTA1, ACTG2, ACVRL1, ADAMTS3, AGER, AGT, AGTR1, ALG1, ALG14, ALG8, AMER1, AP4M1, ARFGEF1, ARID1B, ASL, ASXL1, ASXL3, ATP5PO, BHMT, BLTP1, BRCA1, C2CD3, CACNA1C,
CC2D2A, CDK13, CEP120, CEP290, CFTR, CHAT, CHD7, CHMP1A, CITED2, CLCNKB, CLPB, CNTNAP1, COL1A1, COL2A1, CREBBP, CTNNB1, CTSA, CYP19A1, CYP26B1, DDX3X, DHCR7, DNAH11, DNAJB11, DNMT3A, DOK7,
DYNC2H1, DYRK1A, EBF3, EFL1, EFTUD2, EMP2, EP300, EPO, ERF, EXOC3L2, EYA1, F2, FAS, FBN1, FBN2, FGD1, FGF8, FGFR3, FLNA, FOXF1, FOXP4, GABBR2, GATAD2B, GBE1, GJB3,
GLDN, GNAS, GNB2, GPC3, GREB1L, GRIN1, GRIN2A, GRIN2B, HCFC1, HDAC8, HIVEP2, HSPG2, IFT172, IFT43, IL1A, IL6, INF2, INSR, ITGA2, KAT6B, KCNJ1, KCNQ2, KDM5B, KLHL40, KMT2D,
LHX9, LMX1B, LNPEP, LTA, LZTR1, MAGEL2, MAP2K1, MAP2K2, MBL2, MED13L, MKKS, MKS1, MMP9, MTHFD1, MYH6, MYLK, MYO15A, MYRF, NALCN, NAV2, NDUFAF8, NEK1, NF1, NIPBL, NOS3,
NOTCH2, NPC1, NPHS1, NRAS, NSD1, OPA1, PACS1, PDGFA, PDGFB, PDGFRA, PDGFRB, PDPN, PDX1, PIEZO1, PIGL, PIGN, PKD1, PKD2, PKHD1, PLA2G6, PLOD2, PMM2, PMS2, POLG, PPARGC1A,
PPP2R5D, PRMT7, PROC, PTPN11, PUS7, RAD51, RAI1, RIT1, RPL3L, SACS, SAMD9, SCN2A, SERPINE1, SH3BP4, SHH, SLC12A1, SLC20A2, SLC26A3, SNRNP200, SON, SOS1, STRADA, STXBP1, SUPT5H, SURF1,
TBCE, TGDS, TGFB1, TIMP3, TMEM161B, TMEM260, TMEM67, TMEM70, TOR1A, TPM3, TREM1, TRIO, TRPM3, UBE3B, UGP2, UNC79, USP11, USP9X, VAC14, WAPL, WDR45, XYLT1, ZBTB18, ZBTB20, ZC4H2,
ZMYM2
